protein O-linked glycosylation via fucose
Xenopus laevis, Gene Ontology annotations

A glycoprotein biosynthetic process starting with the covalent linkage of a fucose via an alpha-glycosidic bond to the oxygen atom of a serine or threonine side chain in a protein, which can be further elongated with the sequential addition of sugar units resulting in the formation of a protein O-linked glycan. This modification typically occurs within specific motifs, such as EGF-like or thrombospondin type-1 repeats.

Identifier: GO:0036066
Parent terms: is a protein O-linked glycosylation
Aspect: biological process
Evidence codes: IEA electronic annotation

Genes annotated directly (3):
- pofut2.L (protein O-fucosyltransferase 2 L homeolog): acts upstream of or within, IEA
- pofut1.L (protein O-fucosyltransferase 1 L homeolog): acts upstream of or within, IEA
- pofut2.S (protein O-fucosyltransferase 2 S homeolog): acts upstream of or within, IEA
